microRNA set: LEF1
Species: Homo sapiens
Database: miEAA, TransmiR Transcription factors precursor

microRNAs (27):
- hsa-mir-10396a
- hsa-mir-12136
- hsa-mir-124-1
- hsa-mir-124-2
- hsa-mir-124-3
- hsa-mir-150
- hsa-mir-181a-2
- hsa-mir-182
- hsa-mir-183
- hsa-mir-302a
- hsa-mir-302b
- hsa-mir-302c
- hsa-mir-302d
- hsa-mir-30e
- hsa-mir-3119-2
- hsa-mir-3648-2
- hsa-mir-367
- hsa-mir-3680-2
- hsa-mir-371a
- hsa-mir-372
- hsa-mir-373
- hsa-mir-4460
- hsa-mir-4485
- hsa-mir-4500
- hsa-mir-606
- hsa-mir-663a
- hsa-mir-96
